Organism: Homo sapiens
Source: miEAA, GO Annotations indirect mature

microRNAs (289):
hsa-miR-3150b-3p, hsa-miR-192-5p, hsa-miR-3613-3p, hsa-miR-92a-3p, hsa-miR-105-5p, hsa-miR-4749-5p, hsa-miR-6869-5p, hsa-miR-6876-5p, hsa-miR-1247-3p, hsa-miR-588, hsa-miR-378a-5p, hsa-miR-216b-5p, hsa-miR-25-3p, hsa-miR-4285, hsa-miR-660-3p, hsa-miR-1237-3p, hsa-miR-2277-3p, hsa-miR-6832-3p, hsa-miR-6500-3p, hsa-miR-4287, hsa-miR-33a-3p, hsa-miR-431-5p, hsa-miR-6731-5p, hsa-miR-6868-3p, hsa-miR-4635,
hsa-miR-4644, hsa-miR-4324, hsa-miR-504-3p, hsa-miR-4524b-3p, hsa-miR-6839-5p, hsa-miR-1255a, hsa-miR-7158-3p, hsa-miR-371a-5p, hsa-miR-4667-3p, hsa-miR-199b-5p, hsa-miR-6849-3p, hsa-miR-4716-3p, hsa-miR-411-5p, hsa-miR-145-5p, hsa-miR-6075, hsa-miR-618, hsa-miR-3913-5p, hsa-miR-130b-5p, hsa-miR-3151-3p, hsa-miR-542-3p, hsa-miR-3180, hsa-miR-6821-3p, hsa-miR-92b-3p, hsa-miR-1287-5p, hsa-miR-3175,
hsa-miR-1306-5p, hsa-miR-26b-5p, hsa-miR-6856-5p, hsa-miR-7703, hsa-miR-4430, hsa-miR-128-3p, hsa-miR-6829-3p, hsa-miR-122-5p, hsa-miR-328-5p, hsa-miR-203a-3p, hsa-miR-4717-5p, hsa-miR-1267, hsa-miR-409-3p, hsa-miR-4309, hsa-miR-185-5p, hsa-miR-216a-3p, hsa-miR-483-5p, hsa-miR-4488, hsa-miR-1297, hsa-miR-1236-3p, hsa-miR-4706, hsa-miR-6501-5p, hsa-miR-670-3p, hsa-miR-6727-3p, hsa-miR-6791-3p,
hsa-miR-3152-3p, hsa-miR-1289, hsa-miR-876-5p, hsa-miR-302d-5p, hsa-miR-6499-3p, hsa-miR-367-3p, hsa-miR-204-5p, hsa-miR-665, hsa-miR-744-3p, hsa-miR-124-3p, hsa-miR-223-3p, hsa-miR-6738-5p, hsa-miR-8485, hsa-miR-8085, hsa-miR-6835-3p, hsa-miR-5697, hsa-miR-6875-3p, hsa-miR-3916, hsa-miR-7106-5p, hsa-miR-513a-5p, hsa-miR-433-3p, hsa-miR-143-5p, hsa-miR-7515, hsa-miR-4292, hsa-miR-3196,
hsa-miR-6787-5p, hsa-miR-663a, hsa-miR-6720-5p, hsa-miR-4469, hsa-miR-370-5p, hsa-miR-548n, hsa-miR-363-3p, hsa-miR-629-3p, hsa-miR-1321, hsa-miR-125a-5p, hsa-miR-3614-5p, hsa-miR-8055, hsa-miR-4465, hsa-miR-6843-3p, hsa-miR-5704, hsa-miR-4308, hsa-miR-6885-5p, hsa-miR-4691-3p, hsa-miR-6870-5p, hsa-miR-3663-5p, hsa-miR-6758-5p, hsa-miR-4476, hsa-miR-4722-3p, hsa-miR-3198, hsa-miR-765,
hsa-miR-211-5p, hsa-miR-548t-5p, hsa-miR-5195-3p, hsa-miR-4433b-5p, hsa-miR-4659a-3p, hsa-miR-378j, hsa-miR-4435, hsa-miR-2113, hsa-miR-6848-3p, hsa-miR-203b-3p, hsa-miR-3178, hsa-miR-877-3p, hsa-miR-367-5p, hsa-miR-5586-5p, hsa-miR-1200, hsa-miR-4478, hsa-miR-3914, hsa-miR-129-5p, hsa-miR-6816-5p, hsa-miR-5193, hsa-miR-1244, hsa-miR-1290, hsa-miR-6812-3p, hsa-miR-500a-5p, hsa-miR-3156-5p,
hsa-miR-500b-3p, hsa-miR-5010-3p, hsa-miR-526b-5p, hsa-miR-3167, hsa-miR-15a-3p, hsa-miR-4739, hsa-miR-769-3p, hsa-miR-544b, hsa-miR-3928-3p, hsa-miR-6871-3p, hsa-miR-891a-3p, hsa-miR-215-3p, hsa-miR-7111-5p, hsa-miR-3065-3p, hsa-miR-215-5p, hsa-miR-548s, hsa-miR-4764-3p, hsa-miR-1182, hsa-miR-371b-5p, hsa-miR-96-5p, hsa-miR-5693, hsa-miR-1237-5p, hsa-miR-3672, hsa-miR-6749-3p, hsa-miR-6840-3p,
hsa-miR-6832-5p, hsa-miR-4723-3p, hsa-miR-6865-3p, hsa-miR-7111-3p, hsa-miR-4529-5p, hsa-miR-324-5p, hsa-miR-6887-3p, hsa-miR-4659b-3p, hsa-miR-3929, hsa-miR-6734-5p, hsa-miR-372-5p, hsa-miR-3180-3p, hsa-miR-193b-5p, hsa-miR-26a-5p, hsa-miR-6077, hsa-miR-6790-3p, hsa-miR-4781-3p, hsa-miR-3681-3p, hsa-miR-7160-5p, hsa-miR-3122, hsa-miR-1224-3p, hsa-miR-15b-5p, hsa-miR-3202, hsa-miR-3191-3p, hsa-miR-6791-5p,
hsa-miR-652-5p, hsa-miR-4423-5p, hsa-miR-132-3p, hsa-miR-4646-3p, hsa-miR-4479, hsa-miR-21-5p, hsa-miR-199a-5p, hsa-miR-27b-3p, hsa-miR-3652, hsa-miR-1248, hsa-miR-302b-5p, hsa-miR-377-3p, hsa-miR-4756-5p, hsa-miR-3125, hsa-miR-4753-3p, hsa-miR-6512-3p, hsa-miR-494-3p, hsa-miR-4641, hsa-miR-4701-5p, hsa-miR-6864-3p, hsa-miR-4306, hsa-miR-4697-5p, hsa-miR-4784, hsa-miR-1908-5p, hsa-miR-4279,
hsa-miR-4723-5p, hsa-miR-4726-3p, hsa-miR-3135b, hsa-miR-4298, hsa-miR-1976, hsa-miR-3183, hsa-miR-4685-3p, hsa-miR-6867-3p, hsa-miR-423-5p, hsa-miR-144-3p, hsa-miR-433-5p, hsa-miR-335-5p, hsa-miR-4433a-5p, hsa-miR-802, hsa-miR-10a-5p, hsa-miR-4640-3p, hsa-miR-6879-3p, hsa-miR-509-3p, hsa-miR-6769b-3p, hsa-miR-6131, hsa-miR-5698, hsa-miR-1-3p, hsa-miR-186-5p, hsa-miR-1914-3p, hsa-miR-4325,
hsa-miR-4307, hsa-miR-197-3p, hsa-miR-224-5p, hsa-miR-6778-3p, hsa-miR-4313, hsa-miR-4713-5p, hsa-miR-5571-5p, hsa-miR-3187-3p, hsa-miR-4716-5p, hsa-miR-1825, hsa-miR-32-5p, hsa-miR-1255b-5p, hsa-miR-6859-5p, hsa-miR-7-5p, hsa-miR-101-3p, hsa-miR-27a-3p, hsa-miR-4712-5p, hsa-miR-3671, hsa-miR-6747-3p, hsa-miR-1302, hsa-miR-1295b-3p, hsa-miR-4454, hsa-miR-548az-5p, hsa-miR-758-3p, hsa-miR-6794-5p,
hsa-miR-6773-3p, hsa-miR-7853-5p, hsa-miR-616-5p, hsa-miR-4755-3p, hsa-miR-4294, hsa-miR-3184-5p, hsa-miR-1303, hsa-miR-770-5p, hsa-miR-7113-3p, hsa-miR-4524a-3p, hsa-miR-6744-5p, hsa-miR-578, hsa-miR-373-5p, hsa-miR-5194

microRNA set: chloride transmembrane transporter activity (GO:0015108)
